microRNA: gga-miR-1550-5p
Species: Gallus gallus
Database: miRDB v6.0
Method: targets predicted by MirTarget, scored from 50 to 100; a score above 80 is most likely real

Predicted targets, score 80 to 90 (48):
ANK1, ANKRD50, CHAMP1, CPD, DAAM2, DENND3, ENTPD8L1, ETV5, EXTL3, FBXO41, FKBP8, GAB2, GALT, GRIA1, HNF4A, HOXB9, HTT, IMMT, JADE2, KDF1, LOC101752166, LOC107052143, LRRC49, MMP15, NT5M,
PDYN, PGRMC2, POLRMT, PPAT, PSMD12, RBM25, RIC8A, RSPO4, RXRA, SCARB1, SCARI94, SCUBE3, SGSM3, SLC14A2, SNRNP200, TBC1D31, TGFA, TMEM53, TNR, TTC9, WBSCR17, ZFAT, ZMAT3

Predicted targets, score 90 to 100 (13):
AAK1, ENS-1, ENS-3, ERNI, EXOC6B, IGDCC3, LOC430433, LRG1, NFASC, PLAU, PPP2CB, SOGA1, TMEM59L

Transcript models since retired from RefSeq, score 80 or more (52):
- XM_418290
- XM_015283803
- XM_015298911
- XM_015298904
- XM_015282882
- XM_015285184
- XM_015297336
- XM_015285186
- XM_001234658
- XM_015297337
- XM_015288251
- XM_417326
- XM_015298912
- XM_420030
- XM_004937021
- XM_015280828
- XM_015282889
- XM_001233226
- XM_015298907
- XM_015294779
- XM_015298909
- XM_015300315
- XM_015283234
- XM_015282881
- XM_015276819
- XM_004939911
- XM_015296366
- XM_015282891
- XM_015282885
- XM_004935887
- XM_015290558
- XM_004935886
- XM_015282883
- XM_015298910
- XM_003642463
- XM_015282892
- XM_004935885
- XM_015283801
- XM_420892
- XM_015282890
- XM_004935380
- XM_015288343
- XM_015282886
- XM_015286063
- XM_004939910
- XM_015282888
- XM_015298908
- XM_015282887
- XM_015300147
- XM_015293756
- XM_015298905
- XM_015282884
